# PAX3 (paired box 3)

Organism: Homo sapiens
Source: ChEA3 tissue library, urinary
Content: genes co-expressed with the factor in samples of this tissue

Co-expressed genes (300):
BLM EXO1 POLA1 NUP133 FANCI POU4F1 SASS6 NVL SCML2 SLC35F1 SYCP2L RFC5 DPYSL5 SLAIN1 LIN9 TXLNG NCAPD3 SCML1 SPRTN HOXD13 GREB1L MCM10 TRIM9 RBBP7 CCDC138
CDC7 CCDC140 IRS4 IGF2BP1 SMC1A CTPS1 PRC1 PARP1 PPM1E SLC6A15 CDC25A TIPIN DEPDC1 ALX4 DHFR ELOVL4 RP6-24A23.6 NEUROG2 RFC3 DDX20 PCGF6 RFX6 NUP205 MTHFD1 TICRR
HSF2 RAC3 NKRF NOL4 CCDC28A-AS1 ADAM11 CDC45 EME1 INTS7 LBR NOL11 WDR3 POLR3A NUP155 SFXN1 KPNB1 AARS2 LINC02693 TAF4B POLE DHX9 EFTUD2 RNF40 MCM3 NCR3LG1
TTK SUPT16H CHD1L FANCD2 ZNF887P ZNF689 SRSF1 DTL LARS1 ESPL1 NUP62CL ZUP1 LRCH2 TCOF1 SLIT2 CSPG5 HBS1L PM20D2 FBXO5 SKP2 KCNB2 XPO5 CDCA7 KIF11 SIX1
GATA4 POLR1B FANCB HEATR1 NKX2-5 SMOC1 TAF5 DCLRE1A BRIP1 EDRF1 NT5C3B NCAPG MPI C1QBP ABCB10 BARHL2 PFAS CHAF1A CKAP2 SP9 DDX12P TOP3A PDCD11 GOLGA8T SRSF7
ANAPC1 CCT3 LTV1 SIMC1 NOC3L GBX1 PDCD2 ELP1 DARS2 UBA2 POLA2 AGK TARS1 TCERG1 TFAM USP1 DLX1 ARHGDIG DIS3 CHRNA3 CCT7 FANCM FIGNL1 UBE2O MCM6
MCMBP RP11-22B23.1 DHX30 TSR1 RIOK1 TOPBP1 WASF1 SERBP1 NONO EXOSC10 VRK1 HEATR6 NDC1 MED12L COPS3 TARS2 PHKA1 RAD54L CDC6 MSH6 VGLL2 RP11-746P2.3 SRSF2 RAD18 KATNA1
MCM2 BUB3 NPTX1 GTF3C1 LBX1 FOXG1 NCAPH RABEP1 IARS1 GLO1 GNL2 CDC23 MCM4 LIN28B LHX2 WRAP73 HNRNPR SLF1 MAD2L1 BCLAF1 RPF2 RADX GOLGA8CP AMOT RRM1
REEP2 TRAP1 UCHL5 COCH EBF3 SLFN11 CENPV PDSS1 ELOVL2 GEMIN4 SSRP1 TARS3 DLX2 HNRNPC PARPBP ORC1 USP39 CEP85 MCM7 CKB SF3A3 DNA2 INTS14 PRMT5 NUP85
TCP1 MYBBP1A GLA SNRNP48 BCOR ZNF346 PRDM13 ELAC2 RNGTT GMNN NEMP1 GEMIN5 ISL1 MSTO1 PAICS BRIX1 CAND2 TRIP13 RFC2 NEIL3 RPA2 TMPO CCT4 RCC1 BRSK2
ANAPC7 CDK16 BIRC5 TTF2 RBM26 TEX15 ZFR HEY2 PRIM1 RAVER2 FAF1 COIL SLC10A4 NUP88 AC243790.1 RNF138 KIF4A SMC3 DNMT1 EXOSC9 ASNSD1 FANCA KIF23 ZWINT RANBP1
CENPE SNRNP40 SLC35B4 FAXC NOLC1 CAD UTP14A MTNAP1 IGLVIVOR22-1 SLC25A19 GTF3C3 MKS1 NOP2 WNT10B DLX4 YTHDC2 SLC35G1 POLQ CCDC117 KIF14 KIF7 PPAT MASTL BORA RPRD1A
